VPS26A (Homo sapiens): relations recorded in curated interaction databases

VPS26A interacts with ADRB2 (BioGRID) [PMID 28388416]; AHCY (IntAct) [PMID 28877994]; AHCYL1 (BioGRID) [PMID 22939629]; ANKFY1 (BioGRID) [PMID 22284051, 35831314]; ANKRD27 (IntAct/BioGRID) [PMID 20923837, 26496610]; APEH (BioGRID) [PMID 22863883]; ARHGAP44 (IntAct/BioGRID) [PMID 28514442, 33961781]; ARIH1 (BioGRID) [PMID 27565346]; ATP6V1F (BioGRID) [PMID 22939629]; BAG6 (IntAct/BioGRID) [PMID 26496610]; BCS1L (IntAct/BioGRID) [PMID 26496610]; BHLHE41 (IntAct/BioGRID) [PMID 26496610]; C2orf69 (IntAct/BioGRID) [PMID 26496610]; CAPZB (IntAct/BioGRID) [PMID 26496610, 35271311]; CD99L2 (IntAct/BioGRID) [PMID 26496610]; CDC25C (BioGRID) [PMID 28675297]; CELF1 (IntAct/BioGRID) [PMID 26496610]; CERS2 (BioGRID) [PMID 33961781]; CFTR (IntAct) [PMID 36012204]; CHMP4B (BioGRID) [PMID 35831314]; CITED1 (BioGRID) [PMID 33961781]; CORO1B (BioGRID) [PMID 22863883]; CORO1C (BioGRID) [PMID 22863883]; COX6B1 (IntAct/BioGRID) [PMID 26496610]; CPSF6 (IntAct/BioGRID) [PMID 26496610].
VPS26A interacts with CRLF3 (BioGRID) [PMID 35831314]; CRTAP (IntAct/BioGRID) [PMID 26496610]; CTTN (IntAct) [PMID 28877994]; DCTN1 (BioGRID) [PMID 35831314]; DDI2 (BioGRID) [PMID 22863883]; DNM1L (BioGRID) [PMID 22863883]; DPF2 (BioGRID) [PMID 28533407]; DUSP8 (BioGRID) [PMID 27432908]; ECPAS (BioGRID) [PMID 20682791]; EEIG2 (IntAct/BioGRID) [PMID 26496610]; EHD1 (BioGRID) [PMID 22284051]; EIF2S2 (BioGRID) [PMID 35831314]; EIF2S3 (BioGRID) [PMID 35831314]; ELAVL1 (BioGRID) [PMID 19322201]; ENTR1 (IntAct/BioGRID) [PMID 26496610]; ERC1 (BioGRID) [PMID 35831314]; ERCC4 (BioGRID) [PMID 22939629]; ETF1 (BioGRID) [PMID 22863883]; EYA4 (BioGRID) [PMID 28675297]; EZH2 (BioGRID) [PMID 36517590]; FAXC (BioGRID) [PMID 33961781]; FGB (IntAct/BioGRID) [PMID 28514442, 33961781]; FKBP15 (IntAct/BioGRID) [PMID 24819384, 26496610]; FN1 (IntAct/BioGRID) [PMID 19738201]; FOXA1 (BioGRID) [PMID 30572598].
VPS26A interacts with FSCN1 (BioGRID) [PMID 31298480]; GPSM3 (BioGRID) [PMID 33961781]; H1-10 (BioGRID) [PMID 22863883]; H1-4 (BioGRID) [PMID 22863883]; H3-3A (BioGRID) [PMID 22863883]; H3-3B (BioGRID) [PMID 22863883]; HDLBP (BioGRID) [PMID 22939629]; HSPA1A (BioGRID) [PMID 32687490]; HSPA1B (BioGRID) [PMID 32687490]; HSPA4L (BioGRID) [PMID 22939629]; HSPA7 (BioGRID) [PMID 32687490]; HSPA8 (BioGRID) [PMID 32687490]; IFT20 (BioGRID) [PMID 33961781]; IGF2R (IntAct) [PMID 15078903]; ILK (IntAct) [PMID 17353931]; INTS7 (IntAct/BioGRID) [PMID 26496610]; IRF6 (BioGRID) [PMID 35831314]; JMJD6 (BioGRID) [PMID 22863883]; KXD1 (BioGRID) [PMID 33961781]; LCMT2 (IntAct/BioGRID) [PMID 26496610]; LRRC73 (BioGRID) [PMID 33961781]; LRRK2 (IntAct) [PMID 31046837]; MAGEL2 (BioGRID) [PMID 23452853]; MAP7 (BioGRID) [PMID 33961781]; MAX (BIND) [PMID 12808131].
VPS26A interacts with MCM7 (IntAct/BioGRID) [PMID 26186194, 28514442, 33961781]; MIF (IntAct/BioGRID) [PMID 26496610]; MOG (BioGRID) [PMID 33961781]; MORF4L1 (IntAct/BioGRID) [PMID 32296183]; MPDZ (IntAct/BioGRID) [PMID 26496610]; MUL1 (BioGRID) [PMID 20619655, 28596240]; MYC (BioGRID) [PMID 29467282]; NAA10 (BioGRID) [PMID 22863883]; NAA15 (BioGRID) [PMID 22863883]; NAPA (IntAct) [PMID 28877994]; NAPG (IntAct) [PMID 28877994]; NDUFV2 (IntAct) [PMID 32814053]; NFKB1 (IntAct/BioGRID) [PMID 26496610]; NHLRC2 (BioGRID) [PMID 30397336, 31594818]; NIBAN2 (BioGRID) [PMID 22863883]; NMI (BioGRID) [PMID 22863883]; NOLC1 (IntAct/BioGRID) [PMID 26496610]; NR2C2 (BioGRID) [PMID 30463901]; NTNG1 (BioGRID) [PMID 33961781]; NTRK1 (BioGRID) [PMID 25921289]; NUDC (BioGRID) [PMID 22863883]; NUP205 (BioGRID) [PMID 35831314]; P2RY1 (BioGRID) [PMID 33961781]; P3H1 (IntAct/BioGRID) [PMID 26496610]; PHGDH (IntAct) [PMID 28877994].
VPS26A interacts with PLEKHA4 (BioGRID) [PMID 31091453]; PLEKHA7 (IntAct) [PMID 28877994]; PNMA2 (BioGRID) [PMID 33961781]; PRKN (BioGRID) [PMID 35256949]; PSMC2 (BioGRID) [PMID 22939629]; PSMG3 (BioGRID) [PMID 22863883]; PTPN23 (BioGRID) [PMID 22939629]; PUM1 (BioGRID) [PMID 22939629]; RAB7A (BioGRID) [PMID 24344282, 34432599, 35271311, 35831314]; RABGGTA (BioGRID) [PMID 35831314]; RAI14 (IntAct/BioGRID) [PMID 26496610]; RAN (IntAct) [PMID 29748336]; RAP1GAP (BioGRID) [PMID 33961781]; RBM26 (IntAct/BioGRID) [PMID 26496610]; RBM4 (IntAct/BioGRID) [PMID 26496610]; RIOK2 (IntAct/BioGRID) [PMID 23455922]; RPL4 (IntAct/BioGRID) [PMID 30021884]; RPN1 (IntAct) [PMID 28877994]; RPRD1B (IntAct) [PMID 28877994]; RPSA (IntAct) [PMID 28877994]; RRBP1 (IntAct) [PMID 28877994]; RSPRY1 (IntAct) [PMID 28877994]; RUFY1 (BioGRID) [PMID 22939629]; RYK (BioGRID) [PMID 21875946]; S100A6 (BioGRID) [PMID 33961781].
VPS26A interacts with SAC3D1 (BioGRID) [PMID 26344197]; SAFB (IntAct) [PMID 28877994]; SDC4 (IntAct) [PMID 28877994]; SEC13 (IntAct) [PMID 28877994]; SEC23A (IntAct) [PMID 28877994]; SEC23B (IntAct) [PMID 28877994]; SEC24A (BioGRID) [PMID 22863883]; SEC24C (IntAct) [PMID 28877994]; SEH1L (IntAct) [PMID 28877994]; SEMA7A (IntAct) [PMID 28877994]; SEPHS1 (IntAct) [PMID 28877994]; SEPTIN2 (IntAct) [PMID 28877994]; SEPTIN7 (IntAct) [PMID 28877994]; SERPINH1 (IntAct) [PMID 28877994]; SET (IntAct) [PMID 28877994]; SETD1A (IntAct) [PMID 28877994]; SF1 (IntAct) [PMID 28877994]; SFPQ (IntAct) [PMID 28877994]; SGF29 (IntAct) [PMID 28877994]; SGTA (IntAct) [PMID 28877994]; SH3GL1 (IntAct) [PMID 28877994]; SH3KBP1 (IntAct) [PMID 28877994]; SHKBP1 (IntAct) [PMID 28877994]; SIPA1L3 (IntAct) [PMID 28877994]; SLBP (IntAct) [PMID 28877994].
VPS26A interacts with SMN1 (IntAct) [PMID 28877994]; SMN2 (IntAct) [PMID 28877994]; SMTN (IntAct) [PMID 28877994]; SMYD2 (IntAct) [PMID 17353931]; SNRNP70 (IntAct) [PMID 28877994]; SNW1 (IntAct) [PMID 28877994]; SNX1 (IntAct/BioGRID/HPRD) [PMID 11102511, 26344197, 35831314]; SNX2 (IntAct/BioGRID) [PMID 11102511, 15078903, 26344197, 35831314]; SNX27 (BioGRID) [PMID 29117568, 31541095, 35831314]; SNX3 (BioGRID) [PMID 33961781, 35831314]; SNX5 (BioGRID) [PMID 35831314]; SNX6 (BioGRID) [PMID 35831314]; SNX9 (IntAct) [PMID 28877994]; SORBS1 (IntAct) [PMID 28877994]; SORBS2 (IntAct) [PMID 28877994]; SPINT1 (IntAct) [PMID 28877994]; SPTAN1 (IntAct) [PMID 28877994]; SPTBN1 (IntAct) [PMID 28877994]; SQSTM1 (IntAct) [PMID 28877994]; SRC (IntAct) [PMID 28877994]; SRRM2 (IntAct) [PMID 28877994]; SRRT (IntAct) [PMID 28877994]; SSR1 (IntAct) [PMID 28877994]; STAT1 (BioGRID) [PMID 22863883]; STOML2 (IntAct) [PMID 28877994].
VPS26A interacts with STON2 (IntAct) [PMID 28877994]; SYMPK (IntAct/BioGRID) [PMID 26496610]; TARS1 (BioGRID) [PMID 22863883]; TAS2R19 (BioGRID) [PMID 33961781]; TBC1D15 (BioGRID) [PMID 22863883]; TBC1D22A (IntAct) [PMID 23572552]; TBC1D5 (IntAct/BioGRID) [PMID 20923837, 22354992, 26186194, 26496610, 28514442, 33961781 and 2 more]; THUMPD3 (BioGRID) [PMID 22939629]; TINAG (IntAct/BioGRID) [PMID 28514442, 33961781]; TMEM154 (BioGRID) [PMID 33961781]; TMEM276 (BioGRID) [PMID 22863883]; TRIM67 (BioGRID) [PMID 36215168]; TTC4 (BioGRID) [PMID 22939629, 26344197]; UBC (BioGRID) [PMID 27182664]; UBE2V2 (BioGRID) [PMID 22939629]; UBE4B (BioGRID) [PMID 22939629]; UBL4A (IntAct/BioGRID) [PMID 26496610]; UBQLN1 (BioGRID) [PMID 22939629]; UBQLN4 (BioGRID) [PMID 22939629]; UBXN7 (BioGRID) [PMID 22939629]; UGGT1 (BioGRID) [PMID 35831314]; UNK (BioGRID) [PMID 22939629]; USP1 (BioGRID) [PMID 22939629]; UTP4 (IntAct/BioGRID) [PMID 26496610]; VPS25 (BioGRID) [PMID 22939629].
VPS26A interacts with VPS26B (IntAct/BioGRID) [PMID 26186194, 28514442, 33961781, 35831314]; VPS26C (IntAct) [PMID 35914814]; VPS29 (IntAct/DIP/BioGRID/HPRD) [PMID 11102511, 16732284, 17891154, 22939629, 24819384, 26186194 and 7 more]; VPS35 (IntAct/DIP/BioGRID) [PMID 11102511, 15078903, 15965486, 16732284, 17891154, 22863883 and 17 more]; VPS36 (BioGRID) [PMID 22939629]; VPS4B (BioGRID) [PMID 22939629]; WASHC1 (BioGRID) [PMID 24819384]; WASHC2A (IntAct/BioGRID) [PMID 26496610]; WASHC2C (IntAct/BioGRID) [PMID 24819384, 26496610]; WASHC4 (IntAct/BioGRID) [PMID 26496610]; WASHC5 (IntAct/BioGRID) [PMID 24819384, 26496610]; ZDHHC18 (BioGRID) [PMID 30658672]; ZDHHC23 (BioGRID) [PMID 30658672]; ZER1 (IntAct/BioGRID) [PMID 26496610]; ZFTRAF1 (BioGRID) [PMID 22863883]; ZNRD2 (BioGRID) [PMID 22939629]; ZPR1 (BioGRID) [PMID 22939629]; ZSCAN12 (IntAct/BioGRID) [PMID 32296183].
VPS26A is in a complex with SNX1 (CORUM) [PMID 11102511, 16732284]; SNX2 (CORUM) [PMID 11102511, 16732284]; VPS29 (IntAct/CORUM) [PMID 11102511, 14681455, 16732284, 17891154, 30072228]; VPS35 (IntAct/CORUM) [PMID 11102511, 14681455, 16732284, 17891154, 30072228].